Organism: Homo sapiens
Source: miEAA, Published Diseases mature

microRNAs (233):
hsa-let-7a-3p, hsa-let-7b-5p, hsa-let-7c-5p, hsa-let-7d-5p, hsa-let-7f-1-3p, hsa-let-7f-2-3p, hsa-let-7i-3p, hsa-let-7i-5p, hsa-miR-100-5p, hsa-miR-101-3p, hsa-miR-106b-5p, hsa-miR-1184, hsa-miR-1202, hsa-miR-1207-5p, hsa-miR-1224-3p, hsa-miR-1225-3p, hsa-miR-1226-5p, hsa-miR-1228-5p, hsa-miR-1231, hsa-miR-1238-3p, hsa-miR-124-3p, hsa-miR-1248, hsa-miR-1255a, hsa-miR-125a-5p, hsa-miR-126-3p,
hsa-miR-1260a, hsa-miR-1261, hsa-miR-1269a, hsa-miR-127-5p, hsa-miR-1270, hsa-miR-1272, hsa-miR-1279, hsa-miR-1281, hsa-miR-1282, hsa-miR-1286, hsa-miR-1289, hsa-miR-1290, hsa-miR-1295a, hsa-miR-1301-3p, hsa-miR-1323, hsa-miR-135b-5p, hsa-miR-138-1-3p, hsa-miR-144-3p, hsa-miR-144-5p, hsa-miR-1469, hsa-miR-146a-5p, hsa-miR-146b-5p, hsa-miR-1471, hsa-miR-148a-5p, hsa-miR-148b-5p,
hsa-miR-149-3p, hsa-miR-151a-5p, hsa-miR-155-5p, hsa-miR-16-5p, hsa-miR-181a-2-3p, hsa-miR-181a-3p, hsa-miR-181a-5p, hsa-miR-181b-5p, hsa-miR-181c-5p, hsa-miR-1827, hsa-miR-185-5p, hsa-miR-18b-3p, hsa-miR-18b-5p, hsa-miR-1908-5p, hsa-miR-190a-5p, hsa-miR-190b-5p, hsa-miR-191-5p, hsa-miR-1915-3p, hsa-miR-194-3p, hsa-miR-199b-5p, hsa-miR-19b-2-5p, hsa-miR-200b-5p, hsa-miR-200c-3p, hsa-miR-203a-3p, hsa-miR-204-5p,
hsa-miR-205-5p, hsa-miR-206, hsa-miR-21-3p, hsa-miR-210-3p, hsa-miR-211-5p, hsa-miR-214-3p, hsa-miR-219a-1-3p, hsa-miR-219a-2-3p, hsa-miR-221-3p, hsa-miR-222-3p, hsa-miR-223-5p, hsa-miR-23b-5p, hsa-miR-24-2-5p, hsa-miR-26a-1-3p, hsa-miR-26a-2-3p, hsa-miR-26a-5p, hsa-miR-26b-3p, hsa-miR-27b-3p, hsa-miR-28-3p, hsa-miR-28-5p, hsa-miR-29c-5p, hsa-miR-301b-3p, hsa-miR-302d-3p, hsa-miR-302d-5p, hsa-miR-30a-5p,
hsa-miR-30c-5p, hsa-miR-320a-3p, hsa-miR-323a-3p, hsa-miR-323a-5p, hsa-miR-324-3p, hsa-miR-328-3p, hsa-miR-329-3p, hsa-miR-335-3p, hsa-miR-335-5p, hsa-miR-337-3p, hsa-miR-340-5p, hsa-miR-342-3p, hsa-miR-342-5p, hsa-miR-34b-3p, hsa-miR-34c-3p, hsa-miR-361-5p, hsa-miR-362-3p, hsa-miR-362-5p, hsa-miR-363-5p, hsa-miR-369-3p, hsa-miR-374a-3p, hsa-miR-376c-3p, hsa-miR-378a-3p, hsa-miR-381-3p, hsa-miR-383-5p,
hsa-miR-409-3p, hsa-miR-411-5p, hsa-miR-412-3p, hsa-miR-423-3p, hsa-miR-424-3p, hsa-miR-431-5p, hsa-miR-433-3p, hsa-miR-450b-3p, hsa-miR-454-3p, hsa-miR-454-5p, hsa-miR-455-3p, hsa-miR-455-5p, hsa-miR-485-3p, hsa-miR-485-5p, hsa-miR-486-5p, hsa-miR-488-3p, hsa-miR-488-5p, hsa-miR-490-3p, hsa-miR-490-5p, hsa-miR-494-3p, hsa-miR-495-3p, hsa-miR-501-5p, hsa-miR-505-5p, hsa-miR-508-3p, hsa-miR-509-3-5p,
hsa-miR-512-3p, hsa-miR-516a-5p, hsa-miR-518c-5p, hsa-miR-518f-3p, hsa-miR-519a-5p, hsa-miR-519c-5p, hsa-miR-519e-5p, hsa-miR-520a-3p, hsa-miR-520a-5p, hsa-miR-520c-5p, hsa-miR-520d-3p, hsa-miR-520d-5p, hsa-miR-520g-3p, hsa-miR-522-5p, hsa-miR-526a-5p, hsa-miR-527, hsa-miR-541-3p, hsa-miR-542-3p, hsa-miR-548b-5p, hsa-miR-548c-3p, hsa-miR-548d-3p, hsa-miR-548d-5p, hsa-miR-548e-3p, hsa-miR-548g-3p, hsa-miR-548h-5p,
hsa-miR-548i, hsa-miR-548k, hsa-miR-548m, hsa-miR-551a, hsa-miR-556-3p, hsa-miR-564, hsa-miR-573, hsa-miR-574-5p, hsa-miR-576-3p, hsa-miR-576-5p, hsa-miR-578, hsa-miR-581, hsa-miR-584-5p, hsa-miR-585-3p, hsa-miR-590-3p, hsa-miR-593-5p, hsa-miR-595, hsa-miR-598-3p, hsa-miR-599, hsa-miR-602, hsa-miR-604, hsa-miR-605-5p, hsa-miR-609, hsa-miR-611, hsa-miR-613,
hsa-miR-614, hsa-miR-618, hsa-miR-619-3p, hsa-miR-621, hsa-miR-623, hsa-miR-628-3p, hsa-miR-635, hsa-miR-644a, hsa-miR-647, hsa-miR-651-5p, hsa-miR-652-3p, hsa-miR-654-3p, hsa-miR-655-3p, hsa-miR-660-5p, hsa-miR-663a, hsa-miR-664a-3p, hsa-miR-671-5p, hsa-miR-7-1-3p, hsa-miR-708-3p, hsa-miR-770-5p, hsa-miR-873-5p, hsa-miR-888-5p, hsa-miR-889-3p, hsa-miR-891a-5p, hsa-miR-892b,
hsa-miR-9-5p, hsa-miR-920, hsa-miR-93-5p, hsa-miR-933, hsa-miR-936, hsa-miR-942-5p, hsa-miR-99a-5p, hsa-miR-99b-3p

microRNA set: ovarian cancer deregulated
